# CUEDC2

Organism: Homo sapiens
Source: miEAA, NPInter mature

microRNAs (4):
- hsa-miR-186-3p
- hsa-miR-324-3p
- hsa-miR-331-3p
- hsa-miR-615-3p
